# r4 part of posteroventral cochlear nucleus

Organism: Mus musculus
Source: Enrichr library Allen Brain Atlas
Set type: genes expressed above or below the brain average in a brain structure
Resource: http://www.brain-map.org/

Up-regulated or higher (301):
Abca4, Abcb7, Abcg8, Ace, ACSM2A, Adam21, Adam29, Adgra2, Adgra3, Adgrf2, Adgrf3, Adgrg3, Adgrg4, Adgrg7, Afap1l1, Agbl3, Agmo, Alpl, Ankrd29, Ankrd60, Anxa10, Anxa9, Aqp5, Arhgef12, Arhgef19,
Arpc1b, Asb2, Atad2b, Atp4a, Banf2, Bcam, C10ORF76, C11ORF88, C12ORF71, C1ORF115, C1rl, C2ORF40, C8b, C8ORF82, Ca7, Cab39l, Ccdc117, Ccdc54, Ccdc63, Ccdc85a, Ccr2, Ccr5, Cd22, Cd48, Cd74,
Cdc37, Cdh17, Cdh3, Cenph, Cep70, Cfb, Chic2, Chrac1, Chst14, Ckap2, Cldn1, Cldn2, Clec4n, Col8a1, Col9a3, Creb5, Cryba2, CST9L, Ctnna1, Cxcr5, CXORF65, CYP2F1, Cysltr1, DAZ2, Dcaf4,
Dclre1c, Ddx60, Dipk1c, Dmrt3, Dnajb13, Dnajc5g, Dnase1l3, Dqx1, Dtna, Eef1akmt2, Eif2a, Elf2, Elmo3, Emx2, Eng, Entpd2, Ephx1, Ercc6l, Evx2, F13a1, Fam180a, Fank1, Fbxl21, Fbxw10, Fcgrt,
Fgf2, Fkbp7, Fmn1, Fmo4, Folr1, Foxd1, Foxd4, Frmpd1, Fzd4, Gbp2, Gdf5, Gfi1, Gldn, Gnat3, Gng5, Gosr1, Gpr119, Gpr150, Gpr174, Gprc5c, Grxcr2, Gsx1, Gzma, Hic1, Hmgcs2,
Hoga1, Hoxa9, Hoxd8, Hpdl, Hpgd, Hs3st1, Hsf2, Id1, Il6, Inhbb, Inhbe, Irf1, Itga1, Itih2, Kank2, Kcne2, Kcnj13, Kcnq4, Kng1, Laptm4a, Lcorl, Ldaf1, Lgals3, Lif, Lim2,
Tgs1, Lmx1b, LOC81691, Lpp, Lpxn, Lrat, Lypd3, Lyplal1, Mad2l2, Mageb1, Mapk12, Mapk1ip1l, Mavs, Mex3a, Miga1, Mmut, Mr1, Mrc2, Mrpl1, Ms4a3, Msr1, Mthfd1l, Naf1, Nbr1, Ncr1,
Ndp, Ndst2, Nemp1, Ngfr, Nnmt, Nol10, Notch2, Npff, Nrm, Nrtn, Nudt21, Nudt7, Nup210, Odf2l, Ooep, OR11L1, Or51b6, Or51s1, Or52d1, Or6k2, Pag1, Parp4, Pbxip1, Pcolce, Pigf,
Pggt1b, Pigv, Pik3cg, Pipox, Pitx3, Pkn2, Plk3, Pnma3, Pold4, Pomc, Pou2f3, Prkd3, Prpf4, Psapl1, Pth1r, Ptpn6, Pygm, Rbp1, Rinl, Rptn, Rpusd4, Rtel1, Rtl4, S1pr3, Scamp4,
Scnn1b, Serpinb13, Serpinh1, Slc13a1, Slc16a4, Slc22a14, Slc22a4, Slc24a5, Slc25a31, Slc26a2, Slc2a10, Slc2a5, Nat2, Slc39a2, Slc44a3, Slc46a1, Slc6a18, Slco1c1, Smc1b, Snx24, Sostdc1, Spag6, Spatc1, Sprr3, Spryd4,
Sspo, St7, Steap4, Stil, Stk24, Strc, Stxbp3, Styk1, Suv39h2, Svep1, Syce3, Synrg, Taar5, Taf4b, Taf5, Tax1bp3, Tbc1d7, Tbxa2r, Tdrd9, Tek, Tfpi2, Tgfb1, Timd4, Tlx1, TMEM110-MUSTN1,
Tmem232, Tmem39b, Tns2, Tor3a, TP53BP2, Tpmt, Tssc4, Tssk3, Ttc12, TTC30A, Tube1, Ube2d2a, Ube2t, Ube3b, Ubxn10, Unc13d, Ush1c, Wdr55, Wdr86, Wdsub1, Wls, Xkr8, Yars2, Yipf6, Zfp488,
ZNF267

Down-regulated or lower (300):
C19ORF66 Zcchc18 Herc1 Shc3 Dhx9 Itgb1 Ate1 LOC728392 Mrpl50 Sf3b1 Sirt1 Ern2 Usp14 Gabbr2 Vapa Farsb Zbtb12 Pigw Wac Trub2 Wrnip1 Snrpa1 Atp8a1 Tmem87b Rgma
Sim2 Prop1 Tmem50a Reep2 Cnnm1 Pitx1 Ube2d3 Drg1 Tmem79 Zfyve16 Dpp10 Il20 Myef2 Fga Zfp879 Zfp1 Adcyap1r1 Limch1 Tfap2c Nlgn1 Pcnp Fbxl2 Creg2 Scn2b Ubxn2a
Uchl3 Fubp3 Hpcal4 Fut7 Grin3a Zeb1 Clcn2 Sympk Astn1 Arvcf Sppl3 Usp27x Tmeff2 Sigirr Acsf3 Hnrnpab Sack1f Spock3 Akap11 Rab3gap1 Srsf3 Lmod3 Cacng4 Bcorl1 Ctns
Ylpm1 Fbxw11 Nxph1 Garnl3 Tcf3 Adgra1 L1cam Mecp2 Senp6 Dcc Slc5a12 Pcdh19 Agpat1 Helt Gnao1 Mrgpre Nfrkb Eif3e Cdh10 Xpnpep1 Timcc Rnf208 Omp Flna Arnt2
Pbrm1 Shisa9 Cspg5 Mapk11 Wdr37 Rhov Rnf8 Ttyh3 Cnn2 Lhfpl4 Gjb3 Ube2q2 Sgsm2 Pilra Ptbp2 Txndc12 Phka1 Chd5 Pkd1l1 Cib2 Grik2 Gpc5 Anapc5 Trp53bp1 Slc1a4
Zfr2 Npdc1 Pkia Pabpn1 Bbs4 Fbxo10 Timm23 Pnck Ica1l Hdgfl3 Spred3 Bmf Trerf1 Csmd3 Grm7 L3mbtl1 Gdf3 Atp2b4 Clcnkb Nudcd1 Gpm6a Nfatc2 C12ORF45 Donson Cacna1e
Slf2 Add1 Ttc7 Hdgf Ppp1cb Vstm2b Aff4 Abi1 Camsap3 Map6d1 St6galnac5 Pym1 Sdf4 Fbxw2 Cntnap4 Plp2 Strn4 Stox1 Phlpp2 Mrps15 Vezf1 Rps6ka4 Gpr107 Tmem201 Cdk4
Nop58 Sema4f Rtl1 Cnpy3 Strn Usp29 Lrp1b Sh3glb2 Olfm2 Slc24a3 Ptp4a1 Mboat7 Rpl21 Txndc17 Cntn6 Tafa5 Spats2l Tmem238 Bsdc1 Mtmr4 Golga5 Ppp3ca Begain Agl Stt3b
Pcdh11x Hap1 Prg3 Cidea Rasgef1a P4htm Med12l Gstz1 Gnl2 Zfp637 Zfp74 St8sia3 Ift172 Cd2ap Jpt1 Myo3a Dnaaf5 Unc13a Trim63 Set Prrc2b Pgam5 Fbxl12 Pam Tll2
Zcchc12 Rps14 Grb2 Lrrc4b Gps1 Slc7a4 Chfr Rarg Psd ZNF483 Mttp Nub1 Bmper Bank1 Fbxo25 Ogfod1 B4galnt2 Smarca1 Tyw3 Cfp Pja2 Fam50a Cga Dguok Brd1
Rnf112 Cpne6 Nt5c Rpl17 Rph3a C5ORF51 Aatf Ppp2r1a Usp49 Crygd Pdpk1 Rprd1b Grid1 Ptprs Ly6h Katnal1 Atp13a2 Ndufb9 Arl16 Scn2a Zmym2 Bhlhb9 Sufu C12ORF50 B3GNT1
Gap43 Sez6l Haus6 Gtpbp4 Dusp10 Actr8 Rasgrf2 Pias2 Dbndd2 Rbbp7 Dpysl5 Stard4 Cdh13 Oprl1 Lrrc47 Mid2 Atp9a Esd Tspan7 Med11 Zfp628 Ptprg Kcnn3 Rgs10 Tfe3
